Organism: Homo sapiens
Source: Enrichr library CCLE Proteomics 2020
Set type: proteins with high abundance in a cell line or tissue by mass spectrometry
Resource: https://portals.broadinstitute.org/ccle

Genes (1109):
AARS2, ABCB10, ABCB7, ABCD3, ABHD16A, ABHD17A, ACAD9, ACOT8, ACOT9, ACSL3, ACTA2, ACTB, ACTN1, ACTR8, ACVR1B, ADAM17, ADAM9, ADAR, ADPGK, AGO3, AGPAT2, AGPAT4, AGTRAP, ALAS1, ALDH18A1,
ALG1, ALG10, ALG12, ALG14, ALG2, ALG3, ALG5, ALG9, ALKBH1, AMFR, ANAPC2, ANGEL1, ANKRD46, ANO1, ANO2, ANO6, ANTKMT, ANTXR2, ANXA2, AP2A1, AP2A2, AP2B1, AP2M1, AP2S1, APBA3,
APH1A, APMAP, APOB, APOBEC3D, APOL1, APOL2, APOL6, AQP3, ARG2, ARHGAP9, ARL1, ARL13B, ARL5B, ARL6IP5, ARL6IP6, ARL8B, ASB7, ASCC3, ATAD3B, ATAD3C, ATL2, ATL3, ATP13A3, ATP1A1, ATP1A3,
ATP1A4, ATP2A2, ATP2B1, ATP2B4, ATP2C1, ATP5F1C, ATP6AP1, ATP6V0A2, ATP6V0D1, ATRN, AUP1, AURKB, B3GALT6, B3GNT1, B3GNT3, BAK1, BAZ1A, BAZ2A, BCAP29, BCL2L13, BCS1L, BET1L, BICD2, BLZF1, BMAL1,
BMS1, BNC1, BOP1, BPNT2, BRIX1, BRSK2, BTN3A3, C1GALT1, C1GALT1C1, C1R, C1S, C6orf89, CAV1, CAV2, CAVIN1, CCDC138, CCL5, CCNL1, CCNQ, CCNT2, CCNY, CCNYL1, CD151, CD276, CD47,
CD79B, CDA, CDC42SE1, CDC73, CDH3, CDK5RAP1, CDK5RAP3, CDKAL1, CDS2, CDT1, CELF1, CEMIP2, CENPB, CENPI, CENPP, CENPS, CEPT1, CERCAM, CERS4, CERS5, CES2, CFAP36, CHD2, CHD3, CHD4,
CHD5, CHPF, CHST14, CHSY3, CKAP4, CLASP2, CLCA2, CLCA4, CLCC1, CLDND1, CLK1, CLMB, CLOCK, CLPB, CLPTM1, CLPTM1L, CLSTN1, CLTC, CMAS, CMTR1, CNIH4, COL12A1, COL17A1, COL23A1, COL4A2,
COL4A5, COL5A1, COL7A1, COLGALT1, COP1, COQ6, CORO2A, COX7B, CPM, CPNE8, CPSF1, CPSF2, CPSF3, CRNKL1, CROT, CRTAP, CS, CSGALNACT2, CSNK1A1, CSNK1E, CSNK2A2, CSTF3, CTNNA1, CTNNA2, CTNNB1,
CTR9, CTSK, CWC22, CYB5R1, CYB5R3, DAAM1, DAD1, DAP3, DAPK1, DAPK3, DARS2, DDB1, DDB2, DDOST, DDX18, DDX21, DDX24, DDX27, DDX28, DDX31, DDX39B, DDX46, DDX50, DDX54, DDX56,
DDX60, DERL1, DERL2, DGAT1, DHCR7, DHRS7, DHRS7B, DHX15, DHX16, DHX33, DHX8, DHX9, DIPK1A, DIPK1B, DNAJB12, DNAJC10, DNAJC11, DNAJC14, DNAJC25, DNLZ, DOCK6, DOLPP1, DPAGT1, DPM3, DPY19L4,
DSG3, DUS2, EBF4, ECM1, ECT2, EDEM2, EEIG1, EFEMP1, EFR3A, EFTUD2, EHBP1L1, EHMT2, EIF2AK3, EIF3D, EIF4A3, ELOVL1, ELOVL5, EMC1, EMC2, EMC3, EMC7, EMC9, ENDOD1, EOGT, EPHA1,
EPHA6, ERCC2, ERCC3, ERGIC2, ERGIC3, ERLEC1, ERLIN1, ERLIN2, ERN1, ERO1A, ESRRA, ESYT1, EXOSC10, EXOSC2, EXOSC7, EXOSC9, EXT2, EXTL3, F3, FADS3, FAF2, FAM120A, FAM20B, FAM241A, FAM91A1,
FARS2, FASTKD1, FASTKD2, FASTKD3, FASTKD4, FASTKD5, FAT2, FBXO11, FEM1B, FERMT1, FGFBP1, FGFR1OP2, FGFR3, FKBP8, FN1, FNDC3A, FNDC3B, FRMD8, FRRS1, FSTL3, FUT8, FXR1, FYTTD1, GALNT1, GALNT14,
GALNT2, GALNT3, GALNT5, GALNT6, GANAB, GAS6, GATB, GBP1, GBP4, GCC1, GCDH, GDAP1, GFM1, GFM2, GGCX, GLE1, GLUD1, GNA12, GNAS, GNPAT, GOLGA1, GOLGA7B, GOLIM4, GOLT1B, GOPC,
GOSR2, GOT2, GPAA1, GPAT4, GPC1, GPD2, GPHRB, GPR180, GPX8, GREB1, GTF2H2, GTF2H3, GTF2H4, GTF3C1, GTF3C3, GTF3C4, GTF3C5, GTPBP4, H3-3A, H3C1, H6PD, HACD2, HACD3, HAPLN3, HARS2,
HBG2, HCFC2, HDAC3, HEATR1, HELZ2, HERC1, HERC2, HGSNAT, HIRA, HK1, HK3, HLA-A, HLA-F, HM13, HMGA2, HMOX2, HOXC13, HOXC4, HSP90B1, ICMT, IFI16, IFI27L2, IFT56, IGFBP6, IGSF3,
IKBIP, IL10RB, IL17RA, IL1A, IL1RAP, ILF2, IMP3, IMP4, INHBA, INO80, INPP5A, INPP5K, INTS1, INTS10, INTS2, INTS3, INTS4, INTS5, INTS6, INTS7, INTS8, IRF7, ISG15, ITGA1, ITGA5,
ITGA6, ITGB1, ITGB6, ITM2B, ITM2C, ITPR3, ITPRIP, JAG2, KBTBD2, KCTD10, KCTD18, KCTD5, KDSR, KIAA0040, KIAA2013, KIF14, KIF16B, KIF18B, KIF20A, KLHDC2, KLHL13, KLHL7, KREMEN2, KRR1, KRT3,
LAMA3, LAMB3, LAMC2, LAMP3, LARS2, LAS1L, LAYN, LDLR, LDLRAP1, LEMD2, LEMD3, LEPROT, LIMK2, LMAN2L, LMF2, LMOD1, LNP, LONP2, LOX, LOXL1, LPCAT4, LPGAT1, LRP1, LRP10, LRP2,
LRRC59, LRRC8A, LRRC8B, LRRC8C, LRRC8D, LRTM3, LSG1, LTBP1, LTBP2, LUZP1, MAEA, MAIP1, MAN1B1, MAN2A1, MAN2A2, MAN2B2, MANBAL, MAP3K5, MARCHF5, MARCHF6, MARCHF7, MARK1, MASP1, MAU2, MBOAT2,
MBTPS1, MCL1, MCM9, MCRS1, MCTP2, MDGA1, MED12, MED14, MED17, MED23, MED24, METTL15, METTL8, MFAP2, MFN1, MFN2, MGAT1, MGAT2, MGAT5, MGME1, MIB1, MICU2, MIDN, MIPEP, MMGT1,
MMP10, MMP14, MMP9, MMS22L, MMUT, MOGS, MORC2, MOSPD2, MPZL1, MRPL18, MRPL19, MRPL21, MRPL24, MRPL28, MRPL3, MRPL37, MRPL44, MRPL48, MRPS10, MRPS11, MRPS2, MRPS27, MRPS30, MRPS35, MRPS5,
MRPS9, MSANTD2, MSANTD3, MSMO1, MSX1, MT-ND5, MTA1, MTA3, MTCH1, MTERF4, MTFP1, MTG1, MTHFD1L, MTIF2, MTMR10, MTO1, MTOR, MTPAP, MTREX, MTX1, MYBBP1A, MYO19, MYO1B, MYO1C, MYORG,
MYSM1, N4BP2L1, NACC2, NAT10, NBAS, NCAPD3, NCAPH2, NCBP1, NCLN, NCSTN, NDUFA10, NDUFS2, NDUFS7, NEB, NEFL, NEK4, NHSL2, NIF3L1, NINL, NIP7, NIPSNAP3B, NOC2L, NOC4L, NOL11, NOL9,
NOMO1, NOMO2, NOP9, NPC1, NPC1L1, NRAS, NRP2, NSA2, NSMCE1, NUMA1, NUP107, NUP133, NUP155, NUP160, NUP188, NUP205, NUP85, NUP88, NUP93, NXF1, OAS2, OAS3, OASL, OAT, ODR4,
OGDH, OGDHL, OLFML2A, OPA1, ORAI1, ORMDL1, ORMDL2, OSBPL3, OSBPL8, OSTC, OXA1L, P2RX4, P2RY2, P3H2, P3H4, P4HA2, PAK1IP1, PALM2AKAP2, PANX1, PAPLN, PAPOLG, PARN, PARP12, PARP14, PARP2,
PARP9, PAX9, PC, PDCD11, PDIA5, PDP1, PDP2, PDPR, PDS5B, PDZD2, PEDS1, PELP1, PERP, PES1, PEX13, PEX16, PGAP4, PHB2, PHF13, PHF8, PI4K2A, PI4K2B, PI4KAP2, PIEZO1, PIEZO2,
PIGG, PIGH, PIGT, PIGU, PIK3CG, PIK3R4, PIP5K1A, PISD, PITPNM3, PKHD1L1, PKMYT1, PKP1, PLAU, PLEC, PLEKHN1, PLK1, PLOD1, PLOD3, PLPP1, PLRG1, PLSCR1, PLSCR3, PLTP, PLXNA1, PML,
PMPCA, PNPLA2, PNPLA4, PNPT1, POLA1, POLDIP2, POLE, POLE2, POLG, POLR1A, POLR1B, POLR2A, POLR2B, POMGNT1, POMK, POP1, POP4, POTEF, PPAN, PPP4C, PPWD1, PRC1, PRDM16, PRICKLE2, PRICKLE3,
PRKDC, PRMT6, PRORP, PRPF19, PRPF38B, PRPF8, PSEN1, PSMB5, PSMD2, PTBP1, PTBP3, PTCD3, PTDSS1, PTGFRN, PTGR3, PTGS1, PTGS2, PTPN1, PTPN2, PTPRK, PUS10, PWP2, PYCR2, QRSL1, QSOX2,
RAB10, RAB11B, RAB13, RAB14, RAB15, RAB18, RAB1A, RAB21, RAB23, RAB29, RAB2A, RAB2B, RAB33B, RAB34, RAB35, RAB4B, RAB5C, RAB5IF, RAB6A, RAB6C, RAB7A, RABAC1, RAD1, RALA, RANGAP1,
RAP2B, RARS2, RBBP5, RBM12B, RBM19, RBM34, RCE1, RCN3, RDH11, RECQL, REEP3, RELT, RER1, RFT1, RGP1, RGS19, RGS20, RHAG, RHBDD2, RHBDF2, RHOB, RHOT1, RIOX1, RMDN3, RNF170,
RNF43, RNLS, ROBO2, RPF2, RPN1, RPN2, RPP30, RPS6KA4, RPUSD4, RRAS, RRAS2, RRP12, RRP8, RSL1D1, RSPRY1, RTN4, RTN4IP1, SAA2, SACK1A, SACK1D, SAMM50, SCAI, SCAP, SCD, SCD5,
SCFD1, SCFD2, SDR16C5, SEC11A, SEC22A, SEC61A1, SEC61B, SEC62, SEC63, SEH1L, SEL1L, SELENON, SELENOT, SEMA3F, SEMA4B, SEMA4F, SENP5, SETDB1, SETDB2, SETX, SF3B1, SF3B3, SFRP1, SFT2D1, SFT2D2,
SGPL1, SGPP1, SHOX2, SHQ1, SIL1, SLC12A4, SLC12A6, SLC15A4, SLC16A1, SLC16A2, SLC1A3, SLC1A4, SLC20A2, SLC22A23, SLC25A14, SLC25A24, SLC25A25, SLC25A28, SLC25A32, SLC25A46, SLC27A4, SLC29A1, SLC2A5, SLC2A6, SLC31A1,
SLC33A1, SLC35C1, SLC36A4, SLC38A10, SLC38A5, SLC39A7, SLC41A3, SLC44A1, SLC49A4, SLC61A1, SLC7A6, SLC7A8, SLC9A1, SLFN5, SMARCA4, SMARCA5, SMARCD1, SMC1A, SMC3, SMC5, SMC6, SMPD4, SMU1, SNAPC3, SND1,
SNRNP200, SNRPD3, SNRPE, SNX13, SOAT1, SP110, SP140, SPCS3, SPNS1, SPOP, SPRYD4, SPRYD7, SPTLC1, SPTLC2, SQOR, SRBD1, SREBF2, SRPRA, SRPRB, SSR3, SSR4, STAC, STAG1, STAG2, STAMBPL1,
STK11IP, STON2, STT3A, STT3B, STX10, STX4, STX5, STX8, STXBP3, STYX, SUN1, SUN2, SUPT16H, SUPT6H, SURF1, SURF4, SUV39H1, SUV39H2, SYMPK, SYNE2, SYNE3, SYNJ2BP, SYT7, SYVN1, TAF5L,
TAP1, TAP2, TAPBP, TARS2, TBC1D20, TBL3, TCIRG1, TECR, TEFM, TENM2, TENM3, TESMIN, TEX10, TFB1M, TFB2M, TFDP2, TFIP11, TFPT, TGFBI, TGFBR1, THBS1, THBS2, THOC1, TICAM2, TM9SF1,
TM9SF2, TM9SF3, TMBIM6, TMCC3, TMED10, TMED2, TMED5, TMED9, TMEM101, TMEM109, TMEM11, TMEM115, TMEM129, TMEM131, TMEM132A, TMEM134, TMEM141, TMEM147, TMEM165, TMEM181, TMEM201, TMEM208, TMEM209, TMEM214, TMEM242,
TMEM268, TMEM39A, TMEM41A, TMEM43, TMEM62, TMEM87A, TMTC3, TMUB2, TMX1, TMX4, TNC, TNFRSF8, TOMM40L, TOR1A, TOR1B, TOR2A, TOR3A, TP63, TPBG, TPRG1L, TPST2, TRABD, TRAF7, TRAM2, TRAP1,
TRERF1, TRIM22, TRIM27, TRIM32, TRIM37, TRIM8, TRIP11, TRMT1, TRMT61B, TRPM4, TRRAP, TRUB2, TSPAN9, TTC13, TTC17, TTF1, TUT1, TVP23C, TXLNB, TXNDC11, UBE2J1, UBR5, UFL1, UFSP2, UGGT1,
UGT1A10, UQCRC2, UQCRQ, URB1, URB2, USP20, USP28, USP30, USP39, USP7, UTP15, UTP20, UTP4, UTP6, VAMP2, VANGL1, VEGFC, VEZT, VGLL3, VIRMA, VLDLR, VMA12, VMP1, WDFY1, WDR11,
WDR12, WDR18, WDR3, WDR36, WDR43, WDR46, WDR75, WDR82, WLS, XAB2, XXYLT1, YARS2, YIF1A, YIPF2, YIPF4, YIPF5, YME1L1, ZBTB11, ZBTB43, ZBTB48, ZDHHC13, ZDHHC6, ZFC3H1, ZFPL1, ZMPSTE24,
ZMYM1, ZMYND11, ZNF317, ZNF48, ZNF521, ZNF548, ZNF557, ZNF827, ZRANB3

Set: SCC25 UPPER AERODIGESTIVE TRACT TenPx37
